Organism: Homo sapiens
Source: DSigDB
Evidence: PubChem bioassay activity

Targets (11):
- NPC1 (NPC intracellular cholesterol transporter 1): Potency 3.1623 uM
- RELA (RELA proto-oncogene, NF-kB subunit)
- SENP8 (SUMO peptidase family member, NEDD8 specific)
- APP (amyloid beta precursor protein)
- SMN2 (survival of motor neuron 2, centromeric): Potency 11.2202 uM
- NFKB1 (nuclear factor kappa B subunit 1)
- SENP7 (SUMO specific peptidase 7)
- STAT1 (signal transducer and activator of transcription 1)
- SENP6 (SUMO specific peptidase 6)
- RAB9A (RAB9A, member RAS oncogene family): Potency 2.5119 uM
- CASP3 (caspase 3)

Compound: CHEMBL211740
